miR-493-3p
Mus musculus, TargetScan Mouse

Method: predicted from conserved seed matches in 3' UTRs; 8mer sites are usually the strongest, then 7mer-m8 and 7mer-A1

Predicted targets whose best site is 7mer-1a (34):
Ankrd17 Usf3 Tgfbr3 Ncor2 Trp53bp1 Vps35 B3gat2 Hectd4 Eef1a1 Arhgap5 Pde4d Slc39a5 Tanc2 Ndufb9 Cldn22 Tbc1d20 Lonrf1 Ap5m1 Psmd7 Aak1 Sult1a1 Hnrnpu Uhmk1 Ppp2r1b Ktn1
Zfp618 Eps8 Bicral Kpna1 Gpm6a Tmem150a Vps26b Pacrg Agmo

Predicted targets whose best site is 7mer-m8 (38):
- Disp3 (dispatched RND transporter family member 3)
- Sema4f (sema domain, immunoglobulin domain (Ig), TM domain, and short cytoplasmic domain)
- Smim7 (small integral membrane protein 7)
- Cox17 (cytochrome c oxidase assembly protein 17, copper chaperone)
- Rab30 (RAB30, member RAS oncogene family)
- Tmem25 (transmembrane protein 25)
- Eif4g2 (eukaryotic translation initiation factor 4, gamma 2)
- Sv2c (synaptic vesicle glycoprotein 2c)
- Paqr9 (progestin and adipoQ receptor family member IX)
- Rims4 (regulating synaptic membrane exocytosis 4)
- Pla2r1 (phospholipase A2 receptor 1)
- Sh3pxd2a (SH3 and PX domains 2A)
- Fat1 (FAT atypical cadherin 1)
- Fubp1 (far upstream element (FUSE) binding protein 1)
- Glra2 (glycine receptor, alpha 2 subunit)
- Prune2 (prune homolog 2)
- Phf8 (PHD finger protein 8)
- Wnt2 (WNT family member 2)
- Ankrd13c (ankyrin repeat domain 13c)
- Fam174b (family with sequence similarity 174, member B)
- Ywhag (tyrosine 3-monooxygenase/tryptophan 5-monooxygenase activation protein, gamma polypeptide)
- Kdm2b (lysine (K)-specific demethylase 2B)
- Kcnk10 (potassium channel, subfamily K, member 10)
- Cfap65 (cilia and flagella associated protein 65)
- Bambi (BMP and activin membrane-bound inhibitor)
- Zbtb42 (zinc finger and BTB domain containing 42)
- Zdhhc5 (zinc finger, DHHC domain containing 5)
- Zfp652 (zinc finger protein 652)
- Fgf18 (fibroblast growth factor 18)
- Tceanc2 (transcription elongation factor A (SII) N-terminal and central domain containing 2)
- Nr2f1 (nuclear receptor subfamily 2, group F, member 1)
- Tmem35a (transmembrane protein 35A)
- Cct2 (chaperonin containing TCP1 subunit 2)
- 4732440D04Rik (RIKEN cDNA 4732440D04 gene)
- Umad1 (UMAP1-MVP12 associated (UMA) domain containing 1)
- Efna5 (ephrin A5)
- Camk1d (calcium/calmodulin-dependent protein kinase ID)
- Frmpd4 (FERM and PDZ domain containing 4)

Predicted targets whose best site is 8mer (79):
1700025G04Rik, Abhd2, Aftph, Atp2b1, B4galt4, B4galt6, Ccdc171, Cdh12, Cdk6, Cfl1, Cic, Col5a1, Cplx1, Dnai4, Dnlz, Dpf3, Dpy30, Edc3, Eeig2, Efr3b, Epb41l5, Ercc8, Fmr1, Foxp2, Gabbr2,
Gigyf2, Glra3, Gucy2g, Hdlbp, Hoxd12, Htr1b, Ints1, Irag1, Kcnj9, Klf6, Lats2, Ldlrap1, Lsm6, Mical3, Msi1, Mxd1, N4bp1, Nckap1l, Pbxip1, Pcdh7, Phlpp2, Pitpnm2, Pnpla8, Prkaa2, Psmd2,
Psme3, Rbm20, Rdh11, Rxra, Sh2d2a, Shh, Slc13a1, Slc25a44, Smoc2, Srcin1, Srgap1, Srsf11, Steap2, Steap4, Strn, Suv39h1, Swt1, Tmcc1, Tmem178b, Tnfaip8, Trem1, Trim21, Upf2, Vmn2r30, Vmn2r42,
Wdr87, Wdr93, Whrn, Zfp827
